# stereocilium membrane

Organism: Macaca mulatta
Source: Gene Ontology annotations
Aspect: cellular component
Evidence codes: IEA electronic annotation

The portion of the plasma membrane surrounding a stereocilium.

Genes annotated directly: located in, IEA (5):
MYO1C ADGRV1 PKHD1L1 USH2A RIPOR2

Identifier: GO:0060171
Parent terms: is a neuron projection membrane; part of stereocilium
